Port-Wine Stain
Rattus norvegicus, Rat Genome Database disease ontology annotations

A vascular malformation of developmental origin characterized pathologically by ectasia of superficial dermal capillaries, and clinically by persistent macular erythema. In the past, port wine stains have frequently been termed capillary hemangiomas, which they are not; unfortunately this confusing practice persists: HEMANGIOMA, CAPILLARY is neoplastic, a port-wine stain is non-neoplastic. Port-wine stains vary in color from fairly pale pink to deep red or purple and in size from a few millimeters to many centimeters in diameter. The face is the most frequently affected site and they are most often unilateral. (From Rook et al., Textbook of Dermatology, 5th ed, p483)

Identifier: DOID:9001616
Synonyms: Nevus Flammeus; Port-Wine Stains
Parent terms: is a Skin Abnormalities
Child terms with annotated genes: familial multiple nevi flammei (4); Capillary Malformation-Arteriovenous Malformation (5)
Evidence codes: ISO sequence orthology

Genes annotated directly (12):
- Ago4 (argonaute RISC component 4): ISO from ClinVar PMID:25741868
- Asxl2 (ASXL transcriptional regulator 2): ISO from ClinVar PMID:27693232
- Bcl11b (BCL11 transcription factor B): ISO from ClinVar
- Celsr1 (cadherin, EGF LAG seven-pass G-type receptor 1): ISO from ClinVar PMID:25741868
- Cited2 (Cbp/p300 interacting transactivator with ED-rich tail 2): ISO from ClinVar PMID:25741868
- Crebbp (CREB binding lysine acetyltransferase): ISO from ClinVar
- Gnaq (G protein subunit alpha q): ISO from CTD PMID:23656586; ISO from ClinVar PMID:23656586
- Kat6a (lysine acetyltransferase 6A): ISO from ClinVar
- Klhl7 (kelch-like family member 7): ISO from ClinVar PMID:25741868
- Rad51 (RAD51 recombinase): ISO from ClinVar PMID:25741868
- Rasa1 (RAS p21 protein activator 1): ISO from CTD PMID:14639529; ISO PMID:14639529
- Tubb2b (tubulin, beta 2B class IIb): ISO from ClinVar PMID:22591407

Further genes annotated to more specific terms (6):
- Ccnh (cyclin H)
- Ephb4 (EPH receptor B4)
- Pik3ca (phosphatidylinositol-4,5-bisphosphate 3-kinase, catalytic subunit alpha)
- Cbfb (core-binding factor subunit beta)
- Stambp (Stam binding protein)
- Gna11 (G protein subunit alpha 11)
